# Spondyloepimetaphyseal Dysplasia, Guo-Campeau Type

Organism: Homo sapiens
Source: Rat Genome Database disease ontology annotations
Evidence codes: IAGP association of genotype and phenotype

A severe bone dysplasia resulting in significant short stature with variable anomalies of the spine, pelvis, hips, and extremities, including short, rudimentary, or absent digits. Patients also exhibit variable facial dysmorphisms. Caused by compound heterozygous mutation in the ERI1 gene on chromosome 8p23.

Genes annotated directly (1):
- ERI1 (exoribonuclease 1): IAGP from ClinVar; IAGP from OMIM; IAGP from ClinVar PMID:25741868; 1 more

Identifier: DOID:9005650
Synonyms: SEMDGC
Parent terms: is a spondyloepimetaphyseal dysplasia
